PMC9590235-NIHMS1843349-supplement-5.xlsx-Sheet1-Supplementary Table S3 List Of Genes Involved In RNA Splicing mRNA Processing And Regulation Of RNA Splicing That Were Significantly Upregulated UP
Homo sapiens, Enrichr library Rummagene signatures

Study: PMC9590235
Set type: gene sets mined from supplementary tables of open-access papers
Resource: https://rummagene.com/

Labelled up (29):
- AQR (aquarius intron-binding spliceosomal factor)
- CDC40 (cell division cycle 40)
- CLASRP (CLK4 associating serine/arginine rich protein)
- CSTF3 (cleavage stimulation factor subunit 3)
- CWC25 (CWC25 spliceosome associated protein)
- DHX38 (DEAH-box helicase 38)
- ESRP2 (epithelial splicing regulatory protein 2)
- FMR1 (fragile X messenger ribonucleoprotein 1)
- HNRNPH1 (heterogeneous nuclear ribonucleoprotein H1)
- JMJD6 (jumonji domain containing 6, arginine demethylase and lysine hydroxylase)
- METTL14 (methyltransferase 14, N6-adenosine-methyltransferase non-catalytic subunit)
- NWD1 (NACHT and WD repeat domain containing 1)
- PABPC1 (poly(A) binding protein cytoplasmic 1)
- PABPC3 (poly(A) binding protein cytoplasmic 3)
- PPIG (peptidylprolyl isomerase G)
- PPP4R2 (protein phosphatase 4 regulatory subunit 2)
- PRX (periaxin)
- SFSWAP (splicing factor SWAP)
- SREK1IP1 (SREK1 interacting protein 1)
- SRRT (serrate, RNA effector molecule)
- SRSF5 (serine and arginine rich splicing factor 5)
- SRSF7 (serine and arginine rich splicing factor 7)
- SYF2 (SYF2 pre-mRNA splicing factor)
- UPP1 (uridine phosphorylase 1)
- WTAP (WT1 associated protein)
- YTHDC1 (YTH N6-methyladenosine RNA binding protein C1)
- ZMAT5 (zinc finger matrin-type 5)
- ZPR1 (ZPR1 zinc finger)
- ZRANB2 (zinc finger RANBP2-type containing 2)
